GO term: dendritic cell homeostasis
Species: Rattus norvegicus
Database: Gene Ontology annotations
Description: The process of regulating the proliferation and elimination of dendritic cells such that the total number of dendritic cells within a whole or part of an organism is stable over time in the absence of an outside stimulus.
Identifier: GO:0036145
Parent terms: is a leukocyte homeostasis
Aspect: biological process
Evidence codes: ISO sequence orthology; ISS sequence or structural similarity

Genes annotated directly (2):
- Flt3 (Fms related receptor tyrosine kinase 3): acts upstream of or within, ISO
- Gpr183 (G protein-coupled receptor 183): involved in, ISS; ISO
